# peptidyl-proline 3-dioxygenase activity

Organism: Xenopus laevis
Source: Gene Ontology annotations
Aspect: molecular function
Evidence codes: ISS sequence or structural similarity

Catalysis of the reaction: peptidyl L-proline + 2-oxoglutarate + O2 = peptidyl trans-3-hydroxy-L-proline + succinate + CO2.

Genes annotated directly (1):
- ogfod1.L (2-oxoglutarate and iron dependent oxygenase domain containing 1 L homeolog): enables, ISS

Further genes annotated to more specific terms (4):
- p3h1.L (prolyl 3-hydroxylase 1 L homeolog)
- p3h2.L (prolyl 3-hydroxylase 2 L homeolog)
- p3h2.S (prolyl 3-hydroxylase 2 S homeolog)
- p3h3.S (prolyl 3-hydroxylase 3 S homeolog)

Identifier: GO:0031544
Parent terms: is a peptidyl-proline dioxygenase activity
Child terms with annotated genes: procollagen-proline 3-dioxygenase activity (4)
